Set: TG(22:6(4Z,7Z,10Z,13Z,16Z,19Z)/24:1(15Z)/22:6(4Z,7Z,10Z,13Z,16Z,19Z))
Species: Homo sapiens
Database: Harmonizome dataset HMDB Metabolites of Enzymes
Link: http://www.hmdb.ca/metabolites/HMDB55921
Set type: metabolite
Association: protein-metabolite associations by manual literature curation
Measurement: association by literature curation

Genes (34):
APOA1 APOA4 APOA5 APOB APOC3 APOE CD36 CEL CES1 CETP CPT1A CPT1B CPT2 DGAT1 DGAT2 LIPA LIPC LIPE LIPF LIPG LPL MGLL MOGAT1 MOGAT2 MOGAT3
MTTP P4HB PLB1 PNLIP PNLIPRP1 PNLIPRP2 PNPLA3 PNPLA4 SLC27A1
